Disease: 46,XX sex reversal 2
Species: Rattus norvegicus
Database: Alliance of Genome Resources disease annotations
Description: A 46,XX sex reversal that has material basis in heterozygous duplication or triplication of a 68-kb regulatory region -584 to -516 kb upstream of the SOX9 gene on chromosome 17q24.
Identifier: DOID:0111763
Synonyms: chromosome 17q24 duplication syndrome; SRXX2
Parent terms: is a autosomal dominant disease; is a 46,XX sex reversal; is a 46 XX gonadal dysgenesis
Evidence codes: IEA electronic annotation

Associated genes (1):
- Sox9 (SRY-box transcription factor 9): implicated via orthology, IEA based on SOX9 (Hsa)
